Organism: Homo sapiens
Source: Harmonizome dataset GeneRIF Biological Term Annotations
Set type: biological term
Association: gene-biological term associations from literature-supported statements describing functions of genes
Measurement: association by literature curation

Genes (1244):
A2M, ABCA1, ABCA12, ABCA4, ABCB1, ABCB7, ABCC1, ABCC11, ABCC2, ABCC4, ABCD1, ABCG1, ABCG2, ABL1, ACAD9, ACADS, ACAT1, ACE, ACE2, ACHE, ACKR1, ACLY, ACOX1, ACP5, ACTN1,
ADAM10, ADAMTS1, ADAMTS13, ADAMTS15, ADAMTS5, ADAMTS9, ADAR, ADCY6, ADH1B, ADIPOQ, ADIPOR2, ADRB2, ADRB3, AGER, AGO2, AGPAT2, AGR2, AGRN, AGT, AICDA, AIF1, AIMP1, AIMP2, AKAP10, AKAP8L,
AKR1C1, AKT1, AKT1S1, AKT3, ALAS2, ALCAM, ALDH1A1, ALDH2, ALDH3A2, ANXA7, APC, APEX1, APH1B, APOA1, APOA5, APOB, APOBEC3G, APOC2, APOC4, APOE, APP, APPL1, APTX, AQP1, AQP3,
AR, AREG, ARID3A, ARID5B, ARIH2, ARRB2, AS3MT, ASF1B, ATF4, ATF6, ATM, ATN1, ATOX1, ATP13A2, ATP2C1, ATP5F1A, ATP7A, ATR, ATRIP, AUP1, AURKB, AVP, AXIN1, AXIN2, B2M,
BAAT, BACE1, BACH2, BAG3, BAG6, BAIAP2, BAK1, BANF1, BARD1, BAX, BBS1, BBS10, BBS12, BBS4, BCL10, BCL2, BCL2L1, BCL2L11, BCL2L2, BCL6, BCO2, BCR, BDNF, BECN1, BEST1,
BHLHE40, BHMT, BIK, BIRC5, BMP7, BNIP3, BNIP3L, BRAP, BRCA1, BRCA2, BROX, BTG2, BTK, BTRC, BUB1B, C19orf12, C1QA, C1QBP, C3, C5, CAND1, CANX, CAPN3, CAPNS1, CASP3,
CASP8, CASR, CAT, CAV1, CCAR2, CCKBR, CCL11, CCL19, CCL2, CCL20, CCL22, CCL26, CCL3, CCL3L1, CCL3L3, CCL5, CCN2, CCN6, CCNA2, CCNB1, CCND1, CCND2, CCNF, CCP110, CCR10,
CCR4, CCR5, CCR6, CCR7, CD163, CD19, CD1A, CD1C, CD209, CD36, CD38, CD4, CD44, CD8A, CDC25B, CDC6, CDCA8, CDH1, CDH13, CDH2, CDK1, CDK2, CDKN1A, CDKN1B, CDKN2A,
CDT1, CEBPA, CEBPD, CENPA, CENPF, CEP152, CEP63, CERK, CERKL, CERS5, CERS6, CERT1, CFL1, CFTR, CHD6, CHEK1, CHFR, CHGA, CHUK, CIDEA, CIDEC, CIITA, CLCN2, CLEC4C, CLEC7A,
CLN6, CLU, CNBP, CNR2, COASY, COL18A1, COL1A1, COL1A2, COL3A1, COL4A1, COL6A1, COL7A1, COL8A2, COMT, CPOX, CPSF6, CPT1A, CPT1C, CRP, CRTC1, CRYAA, CRYAB, CRYBA1, CRYBB1, CRYBB2,
CSK, CSNK1D, CSNK1E, CST3, CSTF2, CSTF3, CTC1, CTF1, CTLA4, CTNNB1, CTNNBIP1, CTNND1, CTNS, CTSB, CTSD, CTSH, CUL2, CWF19L1, CX3CL1, CX3CR1, CXCL1, CXCL10, CXCL12, CXCL16, CXCL8,
CXCL9, CXCR3, CXCR4, CYBB, CYP17A1, CYP1A2, CYP1B1, CYP24A1, CYP27A1, CYP2C8, CYP2D6, CYP2E1, CYP3A4, CYP3A5, CYP46A1, CYP7A1, CYSLTR1, DAB2, DACT1, DAO, DAPK3, DAXX, DBN1, DCAF7, DCN,
DCTN1, DDAH1, DDIT3, DDX1, DEGS1, DEGS2, DFFA, DFFB, DGKB, DHCR24, DHCR7, DHRS3, DHX29, DICER1, DKK1, DKK3, DLGAP5, DMD, DNAJC19, DNAJC27, DNAJC7, DNM1, DNM1L, DNM2, DNMT1,
DOCK3, DOCK8, DPP4, DPYD, DSE, DSG2, DUSP16, DVL1, DYNC1H1, DYNLL1, DYRK1A, E2F1, E2F4, E2F8, ECE1, ECE2, ECT2, EDN1, EEA1, EEF1A1, EEF2, EGFR, EGR1, EIF2AK2, EIF2AK3,
EIF3A, EIF3E, EIF4EBP1, EIF5A, ELAVL1, ELF4, ELL2, ELN, ENAH, EP300, EP400, EPAS1, EPC1, EPC2, EPCAM, EPHA4, EPO, EPS8, ERAP1, ERBB2, ERCC8, ERLIN1, ESR1, ESR2, EZH2,
F3, F8, FA2H, FABP1, FABP3, FABP4, FABP5, FADS1, FAM3B, FANCC, FANCE, FANCM, FAS, FASLG, FASN, FAT1, FBN1, FBXW7, FCER2, FCGR3A, FECH, FGF2, FGFR1, FGL1, FH,
FLNC, FLOT1, FLOT2, FLVCR1, FOSL1, FOXA1, FOXA2, FOXM1, FOXO1, FOXO3, FOXP3, FPR1, FRAT1, FTO, FUS, FXN, FYN, GABARAP, GALNS, GAN, GAPDH, GAS1, GBA1, GBE1, GCDH,
GCKR, GCLC, GCLM, GDI1, GFAP, GFPT1, GGA3, GGT1, GHRL, GIMAP5, GJB1, GJB2, GJC3, GLA, GLI1, GLI2, GLIS2, GMNN, GNAQ, GNB3, GPC1, GPN3, GPR132, GPR37, GPR4,
GPR68, GPT, GPX1, GPX7, GRK2, GRK5, GRN, GRPR, GSAP, GSK3B, GSS, GSTP1, GYS1, GZMB, H2AX, HADH, HAMP, HAS1, HAS2, HAS3, HASPIN, HBB, HBE1, HBEGF, HBZ,
HCFC1, HDAC1, HDAC2, HDAC3, HDAC4, HDAC6, HDAC7, HFE, HGF, HGS, HIC1, HIF1A, HIPK2, HLA-A, HLA-DRB1, HLA-G, HMBS, HMG20A, HMGCR, HMOX1, HNF1B, HNF4A, HNRNPD, HNRNPK, HNRNPLL,
HPGD, HRAS, HSD11B1, HSD17B10, HSPA1A, HSPA4, HSPA5, HSPA7, HSPA8, HSPB1, HSPD1, HTN3, HTRA1, HTRA2, HTT, HUWE1, HYAL1, HYAL2, HYCC1, IAPP, ID1, ID3, IDE, IDH1, IDH2,
IDO1, IFIH1, IFNA2, IFNB1, IFNG, IGF1, IGF1R, IGF2BP1, IGFBP1, IKBKB, IKBKE, IL10, IL17A, IL17RD, IL18, IL1B, IL27, IL2RA, IL6, INPP5D, INPPL1, INS, IQGAP1, IREB2, IRF1,
IRF2BP1, IRF8, ITCH, ITGA1, ITGA4, ITGAM, ITGAV, ITGB1, ITGB3, ITK, JAK2, JAML, JUN, KANK1, KAT2B, KCNIP3, KCNJ12, KCNJ2, KCNV2, KDR, KEAP1, KHSRP, KIF14, KIF18A, KIF21A,
KIF22, KLF4, KLK6, KNG1, KNTC1, KPNA4, KRAS, LAMB1, LARS2, LATS1, LCAT, LCK, LCN2, LDLR, LEP, LGALS1, LGALS3, LIG1, LIMA1, LIMS1, LIPE, LIPG, LMNA, LMNB1, LMNB2,
LMO3, LOC643387, LONP1, LORICRIN, LOXL1, LPCAT1, LPIN1, LPL, LRP1, LRP10, LSM8, LTF, LUM, LYZ, M6PR, MAD2L1, MAD2L1BP, MALT1, MAP1LC3A, MAP1LC3B, MAP2K1, MAP2K2, MAP3K5, MAPK1, MAPK12,
MAPK14, MAPK3, MAPK7, MAPK8, MAPK8IP3, MAPKAPK2, MAPRE3, MAPT, MARCHF5, MARK2, MATR3, MAVS, MC1R, MC4R, MCL1, MCM2, MCM4, MCOLN1, MDC1, MDM2, MDM4, MECOM, MET, MFN1, MICA,
MID1, MIF, MIP, MIR106B, MIR107, MIR122, MIR142, MIR151A, MIR17HG, MIR181A2, MIR200C, MIR21, MIR214, MIR217, MIR22, MIR223, MIR24-1, MIR335, MIR34A, MIR483, MKI67, MLH1, MLXIPL, MME, MMP1,
MMP10, MMP12, MMP14, MMP3, MMP7, MMP9, MPO, MRC2, MRE11, MSH2, MSR1, MSRA, MSRB2, MST1, MST1R, MSX1, MT2A, MTAP, MTHFR, MTHFS, MTOR, MTR, MTTP, MUC1, MUS81,
MUTYH, MX1, MYC, MYH9, MYL12B, NAA10, NAMPT, NANOG, NAPSA, NBN, NCAM1, NCOA2, NCOR2, NCSTN, NDUFV1-DT, NECTIN1, NEDD4, NEFL, NEIL2, NEK7, NEURL4, NF2, NFATC1, NFATC2, NFE2,
NFE2L2, NFKB1, NFKB2, NFKBIA, NGF, NGFR, NHLRC1, NIPA1, NNAT, NOLC1, NOS2, NOS3, NOX1, NOX4, NPC1, NPC2, NPEPPS, NPM1, NPPA, NQO1, NR1H2, NR1H3, NR1I2, NR3C1, NR4A1,
NRG1, NRIP1, NT5E, NUCLEOLIN, NUDT1, NUMA1, NUP62, NUTF2, OCLN, OFD1, OGG1, OGT, OLR1, OPRM1, ORAI1, ORC1, OTX1, P2RY1, P2RY12, PABPC1, PABPN1, PACRG, PAFAH1B1, PAIP2, PAK1,
PALB2, PANK2, PARG, PARK7, PARP1, PBK, PCBP1, PCBP2, PCM1, PDCD1, PDGFB, PDGFRB, PDK2, PDK4, PDP1, PDX1, PECAM1, PFDN2, PFDN5, PGR, PHLDB2, PHYH, PIBF1, PICALM, PIK3CA,
PIK3CB, PIK3CG, PIN1, PINK1, PINX1, PKM, PLA2G10, PLA2G6, PLA2G7, PLAGL1, PLAU, PLAUR, PLCB1, PLD1, PLD2, PLEKHF2, PLG, PLIN1, PLIN2, PLIN5, PLK1, PLK2, PLN, PLPP1, PML,
PMS1, PMS2, PNP, PNPLA2, PNPLA3, PNPLA4, POLB, POLH, POLI, POLR2A, POMC, PON2, POSTN, POU2F1, POU2F2, PPARA, PPARD, PPARG, PPARGC1A, PPFIA1, PPIA, PPP1CA, PPP1R13B, PPP1R3C, PPP2CA,
PRDX1, PRELID1, PRG4, PRKAA1, PRKAA2, PRKAB1, PRKAG1, PRKAG2, PRKCB, PRKCD, PRKCE, PRKCH, PRKCQ, PRKCZ, PRKD1, PRKD2, PRKDC, PRKN, PRKRA, PRLR, PRNP, PRPF40A, PSD, PSEN1, PSEN2,
PSENEN, PSMB5, PSMB9, PSMD10, PSMD14, PSME3, PTBP1, PTEN, PTGS2, PTHLH, PTK2B, PTPN11, PTPRO, PTTG1, PTX3, PVT1, PXN, RAB11A, RAB25, RAB4A, RAB5A, RAB7A, RAB9A, RAC1, RAD18,
RAD50, RAD51, RAD9A, RAF1, RALB, RALBP1, RAN, RANBP9, RARA, RARB, RARG, RARRES2, RASSF1, RB1, RBBP8, RBL2, RBM38, RBX1, RC3H1, RCAN1, RDH5, REL, RELA, RETN, RETNLB,
RFT1, RHEB, RHOA, RICTOR, RIGI, RNA18S5, RNA28S5, RNASE3, RNF111, RNF19A, RORA, RPN2, RPS6KA1, RPS6KA2, RREB1, RRM2, RRP9, RTN3, RUNX1, RXRA, S100A7, S100A9, S1PR1, SAMHD1, SAT1,
SBDS, SCAF1, SCARB1, SCD, SDCBP, SDHA, SDHB, SDHC, SEC23B, SECISBP2, SENP6, SEPTIN11, SEPTIN7, SERPINA1, SERPINB5, SERPINE1, SERPINF1, SESN2, SET, SFN, SFPQ, SFRP1, SFRP2, SFTPC, SFTPD,
SH2B1, SH3PXD2A, SHBG, SHC1, SHH, SHMT1, SHPK, SIAH1, SIRT1, SIRT2, SIRT3, SIVA1, SKP2, SLC11A2, SLC15A1, SLC16A2, SLC17A9, SLC1A1, SLC22A1, SLC22A16, SLC22A2, SLC22A3, SLC22A4, SLC22A7, SLC25A10,
SLC25A11, SLC29A1, SLC2A1, SLC2A2, SLC30A10, SLC30A2, SLC31A1, SLC31A2, SLC39A14, SLC40A1, SLC5A5, SLC6A1, SLC7A1, SLC7A3, SLC8A2, SLC8A3, SMAD1, SMAD2, SMAD3, SMAD4, SMARCA4, SMARCB1, SMARCE1, SMC1A, SMPD2,
SNAI1, SNCA, SNCAIP, SNCB, SNORD3A, SNU13, SNX3, SOAT1, SOCS1, SOCS2, SOCS3, SOD1, SOD2, SORD, SP3, SPARC, SPG11, SPHK1, SPP1, SPTLC1, SQSTM1, SRC, SREBF1, SREBF2, SRSF1,
SRSF3, SRSF7, SRSF9, SRY, SSB, SSBP1, SST, ST8SIA1, STAM, STARD3NL, STAT1, STAT2, STAT3, STAT5B, STIM1, STK11, STK3, STMN1, STRADA, STUB1, STX5, STX7, SUMO1, SUMO3, SUN1,
SUN2, SURF1, SYNE2, SYNPO, SYVN1, TAPBP, TARBP2, TARDBP, TBC1D15, TBC1D2, TBK1, TBP, TBX21, TERC, TERF1, TERF2, TERT, TF, TFAP2A, TFAP2B, TFRC, TGFB1, TGFB2, TGFBI, TGM1,
TGM2, THBS1, THOC1, TIGAR, TIMP1, TIMP2, TIMP3, TIRAP, TKTL1, TLR2, TLR4, TLR7, TLR8, TLR9, TMBIM6, TMPRSS6, TNF, TNFAIP6, TNFRSF10A, TNFRSF10B, TNFRSF13B, TNFRSF17, TNFRSF1A, TNFRSF1B, TNFRSF9,
TNFSF12, TNFSF13B, TNIP1, TNK2, TNPO3, TOP1, TOPBP1, TP53, TP53BP1, TP63, TP73, TPPP, TPR, TPX2, TRAF6, TRDN, TREM2, TREX1, TREX2, TRIAP1, TRIB2, TRIM21, TRIM28, TRIM32, TRIP10,
TRIP12, TRPC5, TRPM2, TRPM7, TRPM8, TRPV1, TRPV2, TRPV3, TRPV4, TRRAP, TSG101, TSHR, TTC5, TUBA1B, TUBB4A, TWIST1, TWNK, TXN, TYMP, TYROBP, UBB, UBE2D3, UBE2I, UBE2K, UBE3C,
UBQLN1, UBQLN2, UBR5, UBXN7, UCHL1, UCHL3, UCP1, UCP2, UCP3, UGP2, UGT2B7, UGT8, UROS, USP33, USP34, USP7, UTP20, UTRN, VAMP2, VAPB, VCAM1, VCAN, VCP, VDAC1, VDR,
VEGFA, VHL, VIM, VLDLR, VPS52, VPS53, VPS54, VRK1, VRK2, VSNL1, VTI1B, VTN, VWF, WASF1, WASF2, WASL, WDR12, WDR45, WEE1, WIF1, WNT1, WNT10B, WNT3A, WNT5A, WRN,
WRNIP1, WWOX, WWTR1, XBP1, XIAP, XPNPEP2, XPO1, XPO6, XRCC3, XRCC5, XRCC6, YAP1, YBX1, YWHAQ, ZBED1, ZFP36, ZMPSTE24, ZNF148, ZW10

Gene list: accumulation
